DNA-directed RNA polymerase activity
Candida albicans SC5314, Gene Ontology annotations

Catalysis of the reaction: nucleoside triphosphate + RNA(n) = diphosphate + RNA(n+1). Utilizes a DNA template, i.e. the catalysis of DNA-template-directed extension of the 3'-end of an RNA strand by one nucleotide at a time. Can initiate a chain 'de novo'.

Identifier: GO:0003899
Parent terms: is a 5'-3' RNA polymerase activity
Aspect: molecular function
Evidence codes: IBA biological aspect of ancestor; IEA electronic annotation; IGI genetic interaction; ISS sequence or structural similarity

Genes annotated directly (7):
- CAALFM_C105230WA (DNA-directed RNA polymerase III subunit): enables, IEA
- CAALFM_C504990WA (DNA-directed RNA polymerase III subunit): enables, IEA
- CAALFM_C505350WA (DNA primase subunit): enables, IBA
- CAALFM_C702160WA (uncharacterized protein): enables, IEA; IBA
- RPB4 (DNA-directed RNA polymerase II subunit): contributes to, IEA
- RPB7 (DNA-directed RNA polymerase II subunit): enables, IGI with SGD:S000002812 PMID:14704357; ISS PMID:14704357
- RPO41 (DNA-directed RNA polymerase): enables, IBA

Genes annotated directly: enables, IEA | contributes to, IEA; IBA (6):
CAALFM_C101590CA, CAALFM_C112820CA, CAALFM_C403040WA, RPC10, RPC19, RPO26

Genes annotated directly: enables, IEA | contributes to, IBA (12):
CAALFM_C207200WA, CAALFM_C405630WA, CAALFM_C407060WA, CAALFM_CR05550CA, RPA12, RPA135, RPA190, RPB11, RPB8, RPC11, RPC40, RPO21
